# paraferritin complex

Organism: Macaca mulatta
Source: Gene Ontology annotations
Aspect: cellular component
Evidence codes: IEA electronic annotation

A cytoplasmic protein complex that contains integrin, mobilferrin and a flavin monooxygenase, is capable of reducing Fe(III) to Fe(II) utilizing NADPH, and is involved in iron transport. Fe(II) is required in the cell as the substrate for ferrochelatase in the synthesis of heme.

Genes annotated directly (1):
- SLC11A2 (solute carrier family 11 member 2): part of, IEA

Identifier: GO:0070826
Parent terms: is a protein-containing complex; part of cytoplasm
